# HOXD9 (homeobox D9)

Organism: Homo sapiens
Source: ChEA3 tissue library, upper GI
Content: genes co-expressed with the factor in samples of this tissue

Co-expressed genes (300):
HOXC9, SLC9A3P2, HOXD11, NEK2P4, VAX2, PSPHP1, GJA3, CRYBB2, HMX1, SSTR5, GEMIN8P4, ALX4, FOXM1, ABHD17AP4, EGFR, PAX7, XRCC6P2, C1QL4, DUSP5P1, SLC25A5P5, RP11-989E6.13, PPIAP9, PKM, SCD, KRT9,
RP5-961K14.1, EIF5A, TLX1, CCT5, YWHAZP2, HOXD12, ULBP3, MYBL2, PFN1, EN1, SRP9P1, POTEF, MTX1LP, RP11-262H14.5, TIGD3, TSSK6, TEX19, IQCJ-SCHIP1, PDIA3, HOXD13, COL17A1, RP11-146E13.5, LHX3, AL021546.6, BNIP3P11,
INHA, FAM53A, HDGF, CDC25B, UCN2, YBX1P2, ACTG1P24, MSN, RANP1, HSPE1P3, ALG1L6P, KLK14, SSU72L5, ANXA2P1, VOPP1, HOXC13, RP11-5P18.10, RP11-61N20.3, HOXC10, NECAB2, PADI3, GRIN2D, FSCN1, GAPDHP65, RP11-500M8.7,
XRCC6, RP11-603B24.2, SUMF2, CCT6A, RP11-540B6.2, GAPDHP38, G6PD, KRT74, YWHAG, YBX1, CHCHD2P8, AC018641.7, SSU72L2, CDH3, GOT2, RANGAP1, EIF4H, TIMCCP1, LMNB1, MYOF, FAM201B, ESPNL, RP11-293I14.2, MMP14, HNRNPA3P12,
KCNJ5-AS1, FIBCD1, MCM7, CHCHD2, ARTN, EEF1A1P16, AHCY, SH2D2A, KRT8P14, RP4-641G12.4, PRPS1P2, DEFB126, KLK6, PRNP, CCT5P2, VAV2, RP11-244F12.1, HNRNPA1P8, POLD2P1, TSSK5P, HMGA1P8, RP11-216L13.21, RP11-571M6.15, SAPCD2, WNT3A,
FASN, OXCT2, GAPDHP69, UBQLN4P1, RPL9P29, HNRNPA3P10, GTF2IP5, CSE1L, POTEKP, ACTBP1, PLK1, SLC3A2, RPSAP76, CTSZ, WNT7B, GOLGA8K, LPCAT1, MT-CO1, TPX2, GABRD, CTD-2033A16.2, IRAK1, ACTL8, KRT18P28, TPM3,
GARS1, ISY1-RAB43, RANP6, AC078899.1, LDHA, MTSS2, ITGA6, CYP2F2P, XRCC6P5, KPNA2, HTR6, ALPP, RPN2, RP11-274B21.4, EMX1, ISG15, KRT8P48, SPANXA1, SPANXA2, SENP3-EIF4A1, GAPDHP58, DARS2, ANLN, CAV1, SNRPFP1,
HSPD1, NUP210, NCAPD2, OAS3, SCDP1, OR7C2, POM121, NSUN2, RP11-565P22.6, SPANXC, GAPDH, HNRNPA1P26, KLK9, ARF3, CCT3, PSPH, AJUBA, KRT8P8, HNRNPA1P59, ZNF572, HSPE1-MOB4, TPI1P2, KCNH4, AC090945.1, NUTM2F,
LY6E, ANKRD63, CAPN1, RP11-447H19.1, EIF4A1P7, CS, KRT8P13, RP11-458F8.1, ELF4, AC002985.3, NOP2, SF3B3, YWHAZP4, PXN, SLC25A5, RP11-390G14.1, CEP55, EIF3B, TVP23C-CDRT4, ATOH7, HK2P1, LMNA, ZNF890P, CHCHD2P2, RP11-550F7.1,
GART, NRG1, ZNF280A, RP3-323B6.1, TAGLN2, CCDC187, FERMT1, SLC7A5, ATP5F1AP1, RP11-343C2.11, IRX2-DT, LGALS3BP, RFWD3, SUPT16H, PKMP5, SETP14, HNRNPA1P28, LHX1, ST13P4, AC005336.4, TPD52L2, WNT10A, RP4-738P11.4, GPC1, TAS2R38,
HSPD1P5, RP11-34P13.16, SLC39A1, SLC7A8, KRT8P32, NUP188, ACTG1P15, NOLC1, DAMA-236L13.20, NUCLEOLIN, ANXA8, MCM4, OLR1, H2BW1, TUBB2BP1, AARS1, ZNF488, UTP4, PKDREJ, MATN3, RPSAP3, PCNPP1, KRT8P5, TUBB4B, EEF1A2,
ACTR2, SHMT2, BNC1, UNC13D, RP11-651P23.4, RPL7AP58, EIF5AP4, VSTM5, RCC2, CTC-308K20.3, LAMA5, RBMXP2, NKX1-2, EEF1E1P1, EEF1A1P26, ACTBP2, PSAT1, ITGB4, PSME2P2, PPIAL4C, CD276, ANXA2P3, RP5-850E9.3, KRT8P18, SPR
